# ZNF664 (zinc finger protein 664)

Organism: Homo sapiens
Source: ChEA3 tissue library, adipose
Content: genes co-expressed with the factor in samples of this tissue

Co-expressed genes (300):
BANK1, VKORC1L1, ACADSB, PCYOX1, ADIPOR2, RTN4, LANCL1, ELOVL5, OXCT1, PRKAR2B, MTMR10, CD46, ASPH, CERT1, SH3GLB1, RMDN1, RTN3, RABL3, KAT2B, SERINC1, MGST1, YWHAG, RETSAT, SACM1L, VTI1B,
CAV2, DDHD2, CCDC69, CAT, AK3, UGP2, FERMT2, ACBD5, CHURC1, YIPF6, DLD, CCDC121, SLC16A14, RHOQ, ZHX1, CBR4, MMUT, RCBTB2, AP3M1, FBXL5, ALDH3A2, ANKRD46, MTARC2, PPM1B, DYNC1LI2,
MRPS14, PTPN11, PABIR1, GPAM, HACD2, ARL6IP5, CD164, MOAP1, PBLD, MRAS, KIAA0408, CLMP, IDH3A, PPP4R3B, RNF14, CHMP3, ARHGAP42, FZD4, ANOS1, ARHGEF37, STAU2, RNFT1, SLC22A3, HIBCH, NHLRC3,
TSPAN3, LDHB, YWHAZ, ACAD11, PLEKHA8P1, CD36, BTC, KLHDC10, MAOA, SLC46A3, ETFRF1, KL, ATP5PBP5, OXR1, ILRUN, PRXL2A, BCL2L2, BCAP29, AKAP7, HTATSF1, AOC3, ELAPOR2, ABCD2, CAV1, GPD1,
DCAF8, BPNT2, MDFIC, PTGER3, ODR4, MT-ND4, ARLN, P2RY12, RNF141, MIMS2, RBL2, VPS26A, SCML1, CMPK1, SOS1, RP11-835E18.4, HADH, ECM2, MT-CO1, CDKN2B, FAM107B, TTPA, PPP6C, FBXO3, ENPP4,
SEPTIN2, EIF4E3, PALMD, ZBTB14, SCRN3, FPGT, CCDC50, CAP2, DPP8, LIG4, WBP4, NDUFA5, PLPBP, H2AZ2, MMD, ARPP19, LRRIQ3, NT5DC1, VPS45, DIS3L, RIC8B, OPTN, RPRD1A, CHRDL1, ITM2B,
ST13, AZI2, ABHD3, VAMP3, HSDL2, RAVER2, MTHFD1, MTERF2, ATPSCKMT, LEPROT, VLDLR, LMBRD1, CDV3, NIPSNAP2, SERINC3, ZNF25, TSPAN13, CAVIN2, GOLGA7, PPP2R5A, CREBL2, PHKB, OSBPL1A, ALDH5A1, CDO1,
GNG2, MED7, MYZAP, MT-CYB, SCP2, SHLD2, KLB, CALM1, LGALS8, RP11-155G14.5, SDHC, SEPSECS, HP1BP3, LPGAT1, AMOT, KLHL5, SETD3, MARCHF5, NXT2, MTMR12, STX7, CGGBP1, PLAAT5, SEC62, GNAI1,
MDH1, EFCAB14, ZNF204P, TBC1D4, RFXAP, RAB2A, PCMTD1, UPF3B, ALDH2, HBP1, MCAM, ZMYND11, PHF10, SUCLG2, UBA2, ACSL1, METTL14, CD58, USP14, LGR4, BHMT2, RAB30, SNN, SUCLA2, PLEKHF2,
RNF11, HIBADH, MTNAP1, LRRC34, FAM47E-STBD1, OSGIN2, PON2, RRAGC, CASD1, PLAAT3, ACO1, ACADM, WASL, DHFR, GKAP1, C21orf140, ADAM22, RP11-941H19.2, TRMT13, SAR1A, RP11-116B13.1, APBB1IP, UTP14C, PIK3CB, AIDA,
SLC25A16, SNRNP27, AKR1C2, KLHL20, TEX261, TTC33, MOCS2, TRAPPC13, ASAH1, AGL, RAB5B, NPY5R, SLU7, ZSCAN16, CRTAP, CSDE1, FAM8A1, CCNB3, SORBS1, EMC2, OSTM1, RNF19A, GHR, IFNAR1, SBDS,
RANBP3L, ALDH9A1, PCYT1A, TMEM268, COA5, SLC35G1, AC013461.1, PCMTD2, KLHL23, IDH1, MARK1, NUDT12, AP5M1, TRIM6, GABPA, EXD2, ATOSA, MFSD8, LPL, SNX16, HSDL1, CTC-436P18.5, MT-ND1, SLCO1C1, CYYR1
